DDIT3 (DNA damage inducible transcript 3)
Homo sapiens, ChEA3 tissue library, osteoblast

Content: genes co-expressed with the factor in samples of this tissue

Co-expressed genes (300):
SMUG1, TXNL4A, DPPA4, PPCS, ZCCHC9, SMIM20, AC109486.1, LRRC37A5P, AC005086.2, ARMCX7P, MTIF3, HAGH, SH2D6, MITD1, GDF15, MCRIP2, RHOH, NTAN1, NUDT14, NDUFAF8, GRM7, PIWIL1, HSD11B1L, HOPX, RP11-570L14.1,
NICOL1, MTRF1, JTB, PGLS, AP001052.1, COMMD6, CAMLG, C9orf152, ATP5F1E, RPL23AP82, ACYP2, TRPM6, ZNG1B, LINC02694, BBIP1, LMOD3, PLAAT3, AK6, REX1BD, SUGCT, OAZ3, ZNF771, SLC5A10, CFAP36, TSR3,
TATDN3, IGHG1, HES2, SPATA31D4, WDR83OS, CXCR2, VENTXP4, WASHC2EP, FSD2, CFAP68, ARIH2OS, CCDC38, SMIM10L1, C16orf89, SLC25A21, RP11-820K3.3, COA8, RPS27L, CNPY2, DNAJC19, RP11-58E21.1, MRPS33, RP13-608F4.5, SLC71A3P, CATIP,
TSLIG1, SELENOH, AC092933.4, RPAIN, BLVRB, OLA1P2, DYNLT2B, PTS, CTRC, SPCS2P4, RP3-499B10.3, TRPT1, COA6, OARD1, BTBD17, SYF2, BCAS2, RP11-44M6.3, RAB13, CMC1, FFAR4, BPIFA2, AC016712.1, TRIM7, DNAJC12,
RP11-229P13.2, RPL31, COX17, GUK1, LAMTOR5, RNF7, DSG3, TRAPPC5, SLC2A4, TOMM7, YIPF4, DSCR4, NDUFB1, SPIB, UFC1, COPS5, OR5BD1P, PTRHD1, CH17-472G23.2, SV2C, NUTM2F, IL18, FKBP2, ANAPC16, NFKBIL1,
AC090498.1, TEX101, HMGB1P17, CNIH4, KLK14, KGD4, TMEM78, ZNF524, SMIM19, OPRPN, TVP23C, RPL37, ALKBH7, DDT, TPGS1, C1orf122, RWDD1, HSD17B3, RP11-38O14.5, TP53AIP1, NCR1, SNHG32, VIL1, GPM6A, OXLD1,
CEACAM8, RP11-380D15.2, LAMTOR2, CCDC90B, BBLN, NACA, RBM34, USE1, PDCD5, MCMDC2, MTND2P12, ACOT13, PCNPP2, PIGP, NDUFB3, PRAMEF33, C5orf63, AC131263.1, UQCR11, AC069542.1, OR4F17, DEMA1, RBIS, CYB5D2, KLK2,
APOL2, GGT2P, MRPL57, MARVELD3, PROP1, BTBD7P1, SEM1, RPL26, RP11-345J4.5, CCDC148, GABRG3, KIAA1210, IGHVII-28-2, ZNG1E, MICOS13, SEC14L3, USP17L6P, DPM1, NDUFA1, TMEM116, MIX23, ZNF428, GCNT1P5, KBTBD12, ACBD6,
NDUFC1, AAMDC, PRR27, COX6C, MED11, METTL23, TMBIM7P, SMIM26, C2orf15, COX7C, BOLA3, APOE, RP11-531F16.3, RMND1, ZSWIM7, OTOP2, IFT20, IFTAP, RHBDD3, RIDA, POU5F1P6, POU2F3, S100A13, DOCK8-AS1, TMEM126B,
RPS17, RP9P, PRDX5, RP11-66N5.2, ATP5IF1, BGLAP, CSTA, AC093826.1, TBC1D27P, RPL41, OR7E156P, ACSL6, RPL17, RPL19P14, EFCAB11, RP11-641C17.4, FBXL15, CHCHD1, NANOGP1, TATDN1, MS4A10, H2AC25, LAGE3, LRG1, C12orf57,
PET100, PIN4, HMGN5, RPS24, ZNF3, TCERG1L, CIRSR, CDC26, LIPT1, MGST3, ITGA2B, TAAR4P, PECAM1, AC245100.1, SF3B6, PTPMT1, UQCC5, RPL22L1, ECEL1P1, C1orf167, C19orf81, RAB5IF, CYSRT1, TARM1, UQCRB,
TZMP1, CTD-2290P7.1, MAGEA9B, C22orf39, PSMG4, CRYBB2P1, PFDN6, RP11-597D13.7, NDUFB2, SEC11A, HSPE1, NDUFB4, SAT2, PRR34, EDF1, GCG, GIMAP2, ZNF157, SLIRP, WNT10A, RP11-398J16.1, RHBG, MKKS, FAM174C, ZC3H8
